Set: Hypermethioninemia encephalopathy due to adenosine kinase deficiency ORPHA:289290
Species: Homo sapiens
Database: Enrichr library Orphanet Augmented 2021
Set type: genes associated with a disease
Resource: http://www.orphadata.org/

Genes (101):
- EIF2S1 (eukaryotic translation initiation factor 2 subunit alpha)
- MRPL39 (mitochondrial ribosomal protein L39)
- SNRPE (small nuclear ribonucleoprotein polypeptide E)
- TIMM23 (translocase of inner mitochondrial membrane 23)
- PSMA2 (proteasome 20S subunit alpha 2)
- ADK (adenosine kinase)
- COPS3 (COP9 signalosome subunit 3)
- EBNA1BP2 (EBNA1 binding protein 2)
- EEF1E1 (eukaryotic translation elongation factor 1 epsilon 1)
- DRG1 (developmentally regulated GTP binding protein 1)
- PSMB1 (proteasome 20S subunit beta 1)
- PAK1IP1 (PAK1 interacting protein 1)
- MPHOSPH6 (M-phase phosphoprotein 6)
- YARS2 (tyrosyl-tRNA synthetase 2)
- DCAF13 (DDB1 and CUL4 associated factor 13)
- MCTS1 (MCTS1 re-initiation and release factor)
- PWP1 (PWP1 homolog, endonuclein)
- GPN1 (GPN-loop GTPase 1)
- BCAS2 (BCAS2 pre-mRNA processing factor)
- RARS1 (arginyl-tRNA synthetase 1)
- EIF3M (eukaryotic translation initiation factor 3 subunit M)
- RPL26L1 (ribosomal protein L26 like 1)
- SRP72 (signal recognition particle 72)
- CNIH1 (cornichon family member 1)
- NUP37 (nucleoporin 37)
- ALG5 (ALG5 dolichyl-phosphate beta-glucosyltransferase)
- INTS13 (integrator complex subunit 13)
- MRPS10 (mitochondrial ribosomal protein S10)
- NAA20 (N-alpha-acetyltransferase 20, NatB catalytic subunit)
- TOMM5 (translocase of outer mitochondrial membrane 5)
- MAIP1 (matrix AAA peptidase interacting protein 1)
- TXNDC9 (thioredoxin domain containing 9)
- NMD3 (NMD3 ribosome export adaptor)
- MMADHC (metabolism of cobalamin associated D)
- MRPL58 (mitochondrial ribosomal protein L58)
- MRPS22 (mitochondrial ribosomal protein S22)
- MRPL15 (mitochondrial ribosomal protein L15)
- SRP54 (signal recognition particle 54)
- PSMB7 (proteasome 20S subunit beta 7)
- TAF9 (TATA-box binding protein associated factor 9)
- NOL10 (nucleolar protein 10)
- TIMM9 (translocase of inner mitochondrial membrane 9)
- PSMA5 (proteasome 20S subunit alpha 5)
- ABCE1 (ATP binding cassette subfamily E member 1)
- UCHL3 (ubiquitin C-terminal hydrolase L3)
- PSMD12 (proteasome 26S subunit, non-ATPase 12)
- PSMA1 (proteasome 20S subunit alpha 1)
- TMA16 (translation machinery associated 16 homolog)
- GLRX2 (glutaredoxin 2)
- DPM1 (dolichyl-phosphate mannosyltransferase subunit 1, catalytic)
- TRMT10C (tRNA methyltransferase 10C, mitochondrial RNase P subunit)
- GPN3 (GPN-loop GTPase 3)
- GRPEL1 (GrpE like 1, mitochondrial)
- PSMA4 (proteasome 20S subunit alpha 4)
- MRPL1 (mitochondrial ribosomal protein L1)
- MTCH2 (mitochondrial carrier 2)
- METTL5 (methyltransferase 5, N6-adenosine)
- EIF2B3 (eukaryotic translation initiation factor 2B subunit gamma)
- RPF2 (ribosome production factor 2 homolog)
- POMP (proteasome maturation protein)
- PSMD14 (proteasome 26S subunit, non-ATPase 14)
- TEX30 (testis expressed 30)
- ACTL6A (actin like 6A)
- BRIX1 (biogenesis of ribosomes BRX1)
- PSMG1 (proteasome assembly chaperone 1)
- TRIAP1 (TP53 regulated inhibitor of apoptosis 1)
- SNRPG (small nuclear ribonucleoprotein polypeptide G)
- DCUN1D5 (defective in cullin neddylation 1 domain containing 5)
- TMEM126A (transmembrane protein 126A)
- TTC27 (tetratricopeptide repeat domain 27)
- TXNDC17 (thioredoxin domain containing 17)
- TFB2M (transcription factor B2, mitochondrial)
- NDUFAF2 (NADH:ubiquinone oxidoreductase complex assembly factor 2)
- RPP40 (ribonuclease P/MRP subunit p40)
- VPS26A (VPS26 retromer complex component A)
- APTX (aprataxin)
- PSMA6 (proteasome 20S subunit alpha 6)
- LRR1 (leucine rich repeat protein 1)
- GTPBP4 (GTP binding protein 4)
- MRPL47 (mitochondrial ribosomal protein L47)
- TIMM17A (translocase of inner mitochondrial membrane 17A)
- NUDCD1 (NudC domain containing 1)
- NIFK (nucleolar protein interacting with the FHA domain of MKI67)
- CDC123 (cell division cycle 123)
- MRPL19 (mitochondrial ribosomal protein L19)
- RAN (RAN, member RAS oncogene family)
- MRPS35 (mitochondrial ribosomal protein S35)
- PRELID3B (PRELI domain containing 3B)
- CHAC2 (ChaC glutathione specific gamma-glutamylcyclotransferase 2)
- NIP7 (nucleolar pre-rRNA processing protein NIP7)
- GLRX3 (glutaredoxin 3)
- PEX3 (peroxisomal biogenesis factor 3)
- AIMP1 (aminoacyl tRNA synthetase complex interacting multifunctional protein 1)
- CCT8 (chaperonin containing TCP1 subunit 8)
- AK6 (adenylate kinase 6)
- MRPL13 (mitochondrial ribosomal protein L13)
- TIMM8A (translocase of inner mitochondrial membrane 8A)
- PSMC2 (proteasome 26S subunit, ATPase 2)
- PSMA3 (proteasome 20S subunit alpha 3)
- SF3B6 (splicing factor 3b subunit 6)
- PDCD5 (programmed cell death 5)
